ZNF263 (zinc finger protein 263)
Homo sapiens, ChEA3, Enrichr query co-occurrence library

Content: the 300 genes that most often appear with the factor in gene lists submitted for enrichment analysis

Co-occurring genes (299):
EGR1 BHLHE40 JUN FOS MYC CEBPB NCOA3 ATF3 LRIG1 MRPS12 JUNB POLR1B ATF4 EP300 IRF1 POLR1G STAT1 TRIM28 DDIT4 FANCA TRAF3 MRPS7 COLEC11 KLF4 CDKN1A
SRCAP BRD2 JUND HOOK2 NOP56 PPP1R15A ITM2C MAX DUSP12 GADD45B PXDN GNPDA1 XBP1P1 KLF6 STAT3 PDPK1 MAT2A EPRS1 SGK1 YY1 E2F6 DDR2 POLR1C GDF15 CTDSP2
NFKB1 SQSTM1 NR4A1 GADD45A EFNA2 PRNP SP1 TXNIP BMAL1 TCF7L1 PPRC1 DDIT3 OSER1 DUSP5 BAG3 E2F3 HIF1A NFYA RELA TNFRSF12A BCL6 MKNK2 HNRNPU NFIL3 ETS2
TP53 HSPA8 MYB GTPBP4 SMAD3 POLR2D MXI1 MELTF KLHL21 VIM GATD3 MAFG KLF5 MAFF DDOST ZEB1 ETS1 RUNX1 UBC CCND1 ZFP36L1 SLC3A2 AURKB NFKBIA E2F1
PRKCSH ADM POLR2A THBS1 ZFP36 SLC38A1 NR5A1 TCF12 FOXO3 NEURL1 BTG1 MCL1 SREBF1 YBX1 DUSP6 PSMC5 ID2 FEM1C CTCF EIF5 SRF MCM2 DNAJB1 BRIP1 GTF2B
ALDOA IRS2 DNPEP FOSL1 CCN2 HSPB1 PKN1 TGIF1 ID1 BCLAF1 LGALS3 IER3 SRSF7 NFE2L2 CEBPZ FOXA1 TCF7L2 MAFK ACTB SREBF2 SLC25A21 H1-2 PIM3 CREBBP USF1
CITED2 KDM6B SRSF6 PCDHB16 LDLR TAF7 IVNS1ABP S100A10 HOOK1 ERRFI1 FOSL2 RNF4 MAZ SIN3A HSP90AB1 CTSB NOP58 HSPA5 ZZZ3 NFKB2 CD44 CTBP2 SERTAD1 EGR2 SIRT1
NR3C1 STIP1 ID3 BRCA1 RXRA ITGA6 USF2 ZBTB7A PMAIP1 CXCR4 SIVA1 MRTFA PRDX1 NR2C2 FOSB IER2 PHLDA1 GRN RGS2 PIGU HMOX1 SMARCC1 SOX4 PABPC1 ZNF274
NIBAN1 E2F4 PPIF HSPA1A MEF2D MAP2K3 CHEK2 RHOB TBP VEGFA MATR3 S100A6 ENO1 IFITM3 TSC22D3 DDX21 NPM1 UBTF VCL MLF2 PRDM1 SRSF2 HSP90AA1 AGO2 UBAP2
GTF3C2 HNRNPA2B1 MTHFD2 AKAP8 CCDC86 HHAT MAFB RFX5 DNMT1 TXNRD1 LMNB1 PTMA IER5 CKS2 MSH6 FTH1 ZNF317 CIRBP PARP1 NR4A2 GATA2 HERPUD1 IFRD1 PSAT1 ZNF266
ZNF75A MAP4K4 MEPCE AEN TFDP1 DPYSL2 MYBL2 NUCLEOLIN CEBPG ATF5 SOX9 RANGAP1 TRA2B PSMA7 SFPQ APOE MED17 CTNNB1 HNRNPH1 MYH9 HMGA1 LCOR TFAP2C DHX15 RARA
TRIB3 BRPF1 IRF2 HNRNPC GDNF LUC7L PFKFB3 EIF3B KLF10 RSL1D1 TRIM8 SLC20A1 RPS5 FUS AARS1 MAP1LC3B TSC22D1 KHDC4 RPL31 HECA RPS6 EZH2 THUMPD1 HEXIM1
